Organism: Homo sapiens
Source: Harmonizome dataset CTD Gene-Chemical Interactions
Set type: chemical
Association: gene-chemical associations by manual literature curation
Measurement: association by literature curation

Genes (27):
- DNMT1 (DNA methyltransferase 1)
- VEGFA (vascular endothelial growth factor A)
- GSTP1 (glutathione S-transferase pi 1)
- KCNN2 (potassium calcium-activated channel subfamily N member 2)
- CYP2D6 (cytochrome P450 family 2 subfamily D member 6 (gene/pseudogene))
- SREBF1 (sterol regulatory element binding transcription factor 1)
- DES (desmin)
- CYP1A2 (cytochrome P450 family 1 subfamily A member 2)
- SREBF2 (sterol regulatory element binding transcription factor 2)
- HTR2C (5-hydroxytryptamine receptor 2C)
- SLC22A2 (solute carrier family 22 member 2)
- TSHB (thyroid stimulating hormone subunit beta)
- TRH (thyrotropin releasing hormone)
- CYP2C9 (cytochrome P450 family 2 subfamily C member 9)
- KCNH2 (potassium voltage-gated channel subfamily H member 2)
- CHRNB2 (cholinergic receptor nicotinic beta 2 subunit)
- CYP3A4 (cytochrome P450 family 3 subfamily A member 4)
- HTR1A (5-hydroxytryptamine receptor 1A)
- BCL2 (BCL2 apoptosis regulator)
- NPHS2 (NPHS2 stomatin family member, podocin)
- CYP3A5 (cytochrome P450 family 3 subfamily A member 5)
- NR3C1 (nuclear receptor subfamily 3 group C member 1)
- CASP3 (caspase 3)
- CYP2C19 (cytochrome P450 family 2 subfamily C member 19)
- BAX (BCL2 associated X, apoptosis regulator)
- SLC22A6 (solute carrier family 22 member 6)
- CAT (catalase)

Gene set: Amitriptyline
An organic tricyclic compound that is 10,11-dihydro-5H-dibenzo[a,d][7]annulene substituted by a 3-(dimethylamino)propylidene group at position 5. (Chemical Entities of Biological Interest Ontology, CHEBI_2666)
Link: http://ctdbase.org/detail.go?type=chem&acc=D000639
